Pinus monticola: curated Gene Ontology annotations
Source: UniProt-GOA
Evidence codes: ISS sequence or structural similarity

extracellular region (cellular component, GO:0005576)
- P83880 (Antimicrobial peptide 1): located in, ISS
